Disease: eating disorder
Species: Rattus norvegicus
Database: Alliance of Genome Resources disease annotations
Description: A disease of mental health that is characterized by abnormal eating habits that may involve either insufficient or excessive food intake to the detriment of an individual's physical and emotional health.
Identifier: DOID:8670
Synonyms: appetite disorder; appetite disorders; Eating Disorders; Feeding and Eating Disorders; feeding disorder; feeding disorders
Parent terms: is a disease of mental health
Child terms with annotated genes: neuronal ceroid lipofuscinosis 15 (1); bulimia nervosa (1); anorexia nervosa (4)
Evidence codes: IEA electronic annotation; IEP expression pattern

Associated genes (5):
- Drd4 (dopamine receptor D4): marker, IEP PMID:28821448
- Mc4r (melanocortin 4 receptor): implicated via orthology, IEA based on MC4R (Hsa)
- Drd2 (dopamine receptor D2): marker, IEP PMID:28821448
- Drd1 (dopamine receptor D1): marker, IEP PMID:28821448
- Hdac4 (histone deacetylase 4): implicated via orthology, IEA based on HDAC4 (Hsa), Hdac4 (Mmu)

Further genes annotated to more specific terms (6):
Akap6, Clcn6, Comt, Htr4, Igfals, Nr3c1
